bipolar disorder
Rattus norvegicus, Rat Genome Database disease ontology annotations

A mood disorder that involves alternating periods of mania and depression.

Identifier: DOID:3312
Synonyms: bipolar affective disorder; bipolar affective psychoses; bipolar affective psychosis; bipolar and related disorders; bipolar depression; bipolar disorder manic phase
Parent terms: is a mood disorder
Child terms with annotated genes: Major Affective Disorder 7 (1)
Evidence codes: IEA electronic annotation; IEP expression pattern; ISO sequence orthology; ISS sequence or structural similarity

Genes annotated directly (171):
- Shank2: ISO from CTD PMID:31043756
- Cplx2: ISO from CTD PMID:14708030
- Shank3: ISO from ClinVar PMID:25741868
- Syne1: susceptibility, ISO PMID:28178086
- Erbb4: IEP PMID:34189720
- Cacna1g: ISO from ClinVar PMID:25741868
- Scn2a (sodium voltage-gated channel alpha subunit 2): ISO from CTD PMID:31043756
- Ndufv2: ISO from CTD PMID:19135101
- Cftr (CF transmembrane conductance regulator): ISO from ClinVar PMID:11186891
- Avpr1b: ISO PMID:24012103
- Gsk3b: ISO PMID:16397405; ISO PMID:17357145; ISO from CTD PMID:20357757
- Adcy2: ISO from CTD PMID:31043756; ISS from MouseDO
- Grik2: ISO from CTD PMID:18332879
- Ssbp2: ISO from CTD PMID:31043756
- Sstr5: ISO PMID:12192619
- Slc18a1: ISO PMID:16936705
- Htr2a: IEA from GAD PMID:15118671; ISO from CTD PMID:14708030
- Bmal1: sexual dimorphism, ISO PMID:30121446
- mt-Nd1: ISO PMID:15533721
- Mrtfa: ISO from ClinVar PMID:28492532
- Srpk2: ISO from CTD PMID:31043756
- Tmc1: ISO from ClinVar PMID:24033266
- Kcnh2: ISO from ClinVar PMID:10973849
- Add3: ISO from CTD PMID:31043756
- Trank1: ISO from CTD PMID:31043756
- Trpc3: ISO from CTD PMID:23602965
- Disc1: ISO PMID:18317464; ISO PMID:21222298 | susceptibility, ISO PMID:15386212
- Kat6b: ISO PMID:24444492
- Ntrk2: ISO from CTD PMID:19018715; ISO PMID:21612826
- Grn: ISO PMID:24581833
- Ank3: ISO from CTD PMID:18711365 | susceptibility, ISO PMID:33729739
- Tenm4: ISO from CTD PMID:21926972
- Aebp1: ISO from ClinVar PMID:28492532
- Tacr1: ISO from CTD PMID:19204064
- Rint1: ISO from ClinVar PMID:25741868
- Ntng1: ISO from CTD PMID:17507910
- Grk3: ISO from CTD PMID:12808434
- Ngf: sexual dimorphism, ISO PMID:21294249
- Pomc: ISO from CTD PMID:2843795
- Ndufs7: ISO PMID:20368511
- Slc6a1: ISO from ClinVar PMID:28492532
- Pacs1: ISO from CTD PMID:31043756
- Notch1: ISO from ClinVar PMID:25741868
- Brd1: susceptibility, ISO PMID:16924267
- Cdh1: ISO from ClinVar PMID:25741868
- Comt: ISO from CTD PMID:11772685; ISO PMID:16984965
- Hprt1: ISO from ClinVar PMID:24940672
- Pvalb: ISO from CTD PMID:14708030
- Col1a2: ISO from ClinVar PMID:12362985
- Ddc: ISO PMID:12555230
- Lman2l: ISO from CTD PMID:31043756
- Mpz: ISO from ClinVar PMID:12805115
- Man1b1: ISO from ClinVar PMID:24566669
- Tshb: ISO from CTD PMID:6455462
- Cacna1c: ISO from CTD PMID:18711365
- Itih1: ISO from CTD PMID:31043756
- Vwf: ISO PMID:19839997
- Ryr1: ISO from ClinVar PMID:25741868
- Ins2: ISO from CTD PMID:5506046
- L1cam: ISO PMID:18430502
- Ptgs1: ISO PMID:20038946
- RT1-Da: ISO PMID:16687443
- Cs: IEP PMID:20372980; IEP PMID:24359811 | treatment, IEP PMID:17367908
- Dnmt3a: ISO from ClinVar PMID:28492532
- Per3: sexual dimorphism, ISO PMID:30121446
- Pde4b: ISO from CTD PMID:18394866
- Adipoq: ISO PMID:22137759
- Clock: ISS from MouseDO
- Med12: ISO from ClinVar PMID:28492532
- Agt: ISO from GAD PMID:15118671
- Dmd: ISO from ClinVar PMID:28492532
- Gch1: ISO PMID:15909293
- Max: ISO from ClinVar PMID:25741868
- Ppp1r1b: ISO PMID:23295814
- Chrnb3: susceptibility, ISO PMID:21191315
- Fbn1: ISO from ClinVar PMID:25741868
- Gsk3a: ISO from CTD PMID:20357757
- Gabra3: ISO PMID:11840313
- Camk2a: ISS from MouseDO
- Cacna1d: ISO from CTD PMID:28194001
- Afg3l2: ISO from ClinVar PMID:25741868
- Mthfr: ISO from CTD PMID:17074966
- Akt1 (AKT serine/threonine kinase 1): ISO PMID:20214684
- Kcna1: ISO from ClinVar PMID:28492532
- Trpv4: ISO from ClinVar PMID:25741868
- Brca2: ISO from ClinVar PMID:25741868
- Gad1: ISO from CTD PMID:15560956; ISO PMID:18534564
- Spg11: ISO from ClinVar PMID:19194956
- Cd47: ISO from CTD PMID:31043756
- Ntrk1: ISO from CTD PMID:14708030
- Cplx1: ISO from CTD PMID:14708030
- Plekho1: ISO from CTD PMID:31043756
- Ace: IEA from GAD PMID:15118671
- Irf2bp2: ISO from ClinVar PMID:28492532
- Rpgrip1l: ISO from ClinVar PMID:28492532
- Trpm2: ISO from CTD PMID:23602965
- Col12a1: ISO from ClinVar PMID:28492532
- Drd5: ISO from CTD PMID:14708030
- Polg: ISO from ClinVar PMID:11431686; ISS from MouseDO
- Akap11: ISO from CTD PMID:35410376
- Serpina1: ISO from CTD PMID:17659342
- Atm: ISO from ClinVar PMID:15054841
- Zcchc2: ISO from CTD PMID:31043756
- Stat4: ISO from ClinVar PMID:25741868
- Srsf3: ISO PMID:18281098
- Stard9: ISO from CTD PMID:31043756
- Grin2b: ISO PMID:16549338
- Rps6ka2: ISO from CTD PMID:31043756
- Htr2c: ISO PMID:8823764
- Nefh: ISO from ClinVar PMID:17576681
- Ncan: ISO from CTD PMID:31043756
- Chd3: ISO from ClinVar PMID:22495309
- Man2b1: ISO from ClinVar PMID:28492532
- Msl3: ISO from ClinVar PMID:25741868
- Ntng2: ISO from CTD PMID:17507910
- Prx: ISO from ClinVar PMID:28492532
- Dnajb6: ISO from ClinVar PMID:28492532
- Impa2: ISO PMID:11673796; ISO PMID:9322233 | susceptibility, ISO PMID:14699425
- Mfn2: ISO from ClinVar PMID:28492532
- Chd2: ISO from ClinVar PMID:23708187
- Nr3c1: ISO from CTD PMID:14708030
- Braf: ISO from ClinVar PMID:17704260
- Nrg1: IEP PMID:34189720; ISO PMID:18585932
- Mbl2: susceptibility, ISO PMID:24856568
- Reln: ISO from CTD PMID:11126396; ISO PMID:11126396
- Atp1a3: ISO PMID:9646882; ISS from MouseDO
- Slc5a3: ISO from CTD PMID:16420717
- Pole (DNA polymerase epsilon, catalytic subunit): ISO from ClinVar PMID:24033266
- Clcn2: ISO from ClinVar PMID:25741868
- Bhlhe40: ISO from CTD PMID:25395965
- Ccl2: ISO PMID:15034225
- Cr2: ISO from ClinVar PMID:28492532
- Kbtbd13: ISO from ClinVar PMID:28492532
- Msh6: ISO from ClinVar PMID:25741868
- Pou3f2: ISO from CTD PMID:31043756
- Rap1gap: ISO PMID:16687443
- Grin2a: ISO PMID:12809987; ISO from CTD PMID:31043756
- Tmem127: ISO from ClinVar PMID:20154675
- Stk4: ISO from CTD PMID:31043756
- Bdnf: ISO from CTD PMID:14708030; ISO from GAD PMID:15118671
- S100b: IEP PMID:15581912; ISO from CTD PMID:15581912
- Tph2: ISO PMID:16240163
- Kmt2a: ISO from ClinVar PMID:25741868
- Dixdc1: ISO from CTD PMID:27752079
- Tac1 (tachykinin, precursor 1): ISO from CTD PMID:15845098
- Thsd7a (thrombospondin type 1 domain containing 7A): ISO from CTD PMID:31043756
- Scn9a: ISO from ClinVar PMID:28492532
- Gad2: IEP PMID:34189720; ISO from CTD PMID:15560956
- Pc: ISO from CTD PMID:31043756
- Sp4 (Sp4 transcription factor): ISO from CTD PMID:19401786
- Fads2: ISO from CTD PMID:31043756
- Slc6a4: ISO PMID:10484962; ISO from CTD PMID:11772685
- Tnfrsf11b: ISO PMID:20861651
- Drd1: ISO from CTD PMID:19153942
- Snca: ISO PMID:19198857
- Nthl1: ISO from ClinVar PMID:25741868
- Mrps33: ISO from CTD PMID:31043756
- Ncam1: ISO PMID:15050861
- Gabra5 (gamma-aminobutyric acid type A receptor subunit alpha 5): ISO PMID:9514592
- Prph2: ISO from ClinVar PMID:11139241
- Ptgs2 (prostaglandin-endoperoxide synthase 2): ISO PMID:20038946
- Zfp592: ISO from CTD PMID:31043756
- Chrm2: ISO PMID:19103464; ISO PMID:20351719
- Rims1: ISO from CTD PMID:31043756
- Fstl5: ISO from CTD PMID:31043756
- Lrsam1: ISO from ClinVar PMID:25741868
- Map2k2: ISO from ClinVar PMID:24033266
- Hdac5: ISO from CTD PMID:31043756
- Snap25: ISO from CTD PMID:14708030
- Cdc42: ISO PMID:18391128
- Scn4a: ISO from ClinVar PMID:1310898

Genes annotated directly: ISO from ClinVar (7):
- Ash1l (ASH1 like histone lysine methyltransferase)
- Eef2 (eukaryotic translation elongation factor 2)
- Ep300 (EP300 lysine acetyltransferase)
- Hnrnpu (heterogeneous nuclear ribonucleoprotein U)
- Med13l (mediator complex subunit 13L)
- Tcf4 (transcription factor 4)
- Unc13a (unc-13 homolog A)

Further genes annotated to more specific terms (1):
Xbp1
